Organism: Schizosaccharomyces pombe
Source: Gene Ontology annotations
Aspect: molecular function
Evidence codes: EXP inferred from experiment; IDA direct assay

Genes annotated directly (1):
- shu1 (protein Shu1): enables, EXP (happens during cellular response to iron ion starvation; part of heme import into cell) PMID:25733668; IDA PMID:28193844

GO term: heme receptor activity
Binding specifically to heme to deliver it to a transport vesicle.
Identifier: GO:0140488
Parent terms: is a cargo receptor activity
